Phenotype: Abnormal vertebral body morphology
Species: Homo sapiens
Database: Human Phenotype Ontology gene annotations
Description: Abnormal form of vertebral body, which is the central cylindrical portion of the vertebra that together with other structures such as the vertebral arch, pedicles, laminae, spinous process, transverse processes, and articular facets makes up a vertebra.
Identifier: HP:0003312
Synonyms: Abnormal form of the vertebral bodies; Abnormal vertebral bodies; Abnormally shaped vertebrae
Parent terms: is a Abnormal vertebral morphology
Child terms with annotated genes: Platyspondyly (129); Anisospondyly (4); Hemivertebrae (66); Ovoid vertebral bodies (36); Pear-shaped vertebrae (2); Beaking of vertebral bodies (28); Increased vertebral height (11); Irregularity of vertebral bodies (3); Biconcave vertebral bodies (28); Disc-like vertebral bodies (1); Anterior concavity of thoracic vertebrae (4); Sandwich appearance of vertebral bodies (5); Biconvex vertebral bodies (5); Cuboid-shaped vertebral bodies (2); Abnormality of the vertebral endplates (43); Trapezoidal vertebral body (1); Vertebral wedging (21); Vertebral clefting (42); Bifid thoracic vertebrae (1); Vertebral arch anomaly (18); Hypoplastic vertebral bodies (17); Abnormality of the vertebral spinous processes (2); Abnormality of spinal facet joint (5); Elevated circulating 3-hydroxykynurenine concentration (1)

Genes with this phenotype in their diseases (123):
- RIPPLY2 (ripply transcriptional repressor 2): Autosomal recessive spondylocostal dysostosis (ORPHA:2311, very frequent)
- TCTN2 (tectonic family member 2): Isolated Joubert syndrome (ORPHA:475, occasional)
- MAP3K7 (mitogen-activated protein kinase kinase kinase 7): Cardiospondylocarpofacial syndrome (ORPHA:3238, very frequent)
- DVL3 (dishevelled segment polarity protein 3): Autosomal dominant Robinow syndrome (ORPHA:3107, frequent)
- HES7 (hes family bHLH transcription factor 7): Autosomal recessive spondylocostal dysostosis (ORPHA:2311, very frequent)
- PRKAR1A (protein kinase cAMP-dependent type I regulatory subunit alpha): Acrodysostosis (ORPHA:950, very frequent)
- METTL27 (methyltransferase like 27): Williams syndrome (ORPHA:904, occasional)
- TMEM237 (transmembrane protein 237): Isolated Joubert syndrome (ORPHA:475, occasional)
- WHCR (Wolf-Hirschhorn syndrome): Wolf-Hirschhorn syndrome (OMIM:194190, frequent)
- LRP5 (LDL receptor related protein 5): Endosteal hyperostosis, Worth type (ORPHA:2790, frequent)
- APC (APC regulator of Wnt signaling pathway): Cenani-Lenz syndrome (ORPHA:3258, occasional)
- DLL3 (delta like canonical Notch ligand 3): Autosomal recessive spondylocostal dysostosis (ORPHA:2311, very frequent)
- FLI1 (Fli-1 proto-oncogene, ETS transcription factor): Jacobsen syndrome (ORPHA:2308, frequent)
- KDM6A (lysine demethylase 6A): Kabuki syndrome (ORPHA:2322, very frequent)
- CRTAP (cartilage associated protein): Cole-Carpenter syndrome (ORPHA:2050, very frequent)
- TBL2 (transducin beta like 2): Williams syndrome (ORPHA:904, occasional)
- KIAA0753 (KIAA0753): Isolated Joubert syndrome (ORPHA:475, occasional)
- GORAB (golgin, RAB6 interacting): Geroderma osteodysplastica (ORPHA:2078, very frequent)
- NEK8 (NIMA related kinase 8): Renal-hepatic-pancreatic dysplasia (ORPHA:294415, occasional)
- EIF4H (eukaryotic translation initiation factor 4H): Williams syndrome (ORPHA:904, occasional)
- LBR (lamin B receptor): Greenberg dysplasia (ORPHA:1426, very frequent)
- ZBTB20 (zinc finger and BTB domain containing 20): Intellectual disability-cataracts-calcified pinnae-myopathy syndrome (ORPHA:3042, very frequent)
- SF3B4 (splicing factor 3b subunit 4): Acrofacial dysostosis, Rodríguez type (ORPHA:1788, occasional)
- NCF1 (neutrophil cytosolic factor 1): Williams syndrome (ORPHA:904, occasional)
- BAZ1B (bromodomain adjacent to zinc finger domain 1B): Williams syndrome (ORPHA:904, occasional)
- MAFB (MAF bZIP transcription factor B): Duane retraction syndrome (ORPHA:233, occasional)
- DHCR7 (7-dehydrocholesterol reductase): Smith-Lemli-Opitz syndrome (ORPHA:818, occasional)
- TBXAS1 (thromboxane A synthase 1): Ghosal hematodiaphyseal dysplasia (ORPHA:1802, very frequent)
- COMP (cartilage oligomeric matrix protein): Pseudoachondroplasia (ORPHA:750, frequent)
- WNT5A (Wnt family member 5A): Autosomal dominant Robinow syndrome (ORPHA:3107, frequent)
- RMRP (RNA component of mitochondrial RNA processing endoribonuclease): Cartilage-hair hypoplasia (ORPHA:175, very frequent)
- ARL3 (ARF like GTPase 3): Isolated Joubert syndrome (ORPHA:475, occasional)
- NSD2 (nuclear receptor binding SET domain protein 2): Wolf-Hirschhorn syndrome (ORPHA:280, frequent); Wolf-Hirschhorn syndrome (OMIM:194190, frequent)
- PIEZO2 (piezo type mechanosensitive ion channel component 2): Marden-Walker syndrome (ORPHA:2461, occasional)
- RNU4ATAC (RNA, U4atac small nuclear): Microcephalic osteodysplastic primordial dwarfism types I and III (ORPHA:2636, very frequent)
- CLIP2 (CAP-Gly domain containing linker protein 2): Williams syndrome (ORPHA:904, occasional)
- RFC2 (replication factor C subunit 2): Williams syndrome (ORPHA:904, occasional)
- TOGARAM1 (TOG array regulator of axonemal microtubules 1): Isolated Joubert syndrome (ORPHA:475, occasional)
- TMEM270 (transmembrane protein 270): Williams syndrome (ORPHA:904, occasional)
- FKBP10 (FKBP prolyl isomerase 10): Kuskokwim syndrome (ORPHA:1149, occasional)
- ARMC9 (armadillo repeat containing 9): Isolated Joubert syndrome (ORPHA:475, occasional)
- STX1A (syntaxin 1A): Williams syndrome (ORPHA:904, occasional)
- CEP120 (centrosomal protein 120): Isolated Joubert syndrome (ORPHA:475, occasional)
- COL11A1 (collagen type XI alpha 1 chain): Fibrochondrogenesis (ORPHA:2021, very frequent)
- MMP2 (matrix metallopeptidase 2): Multicentric osteolysis-nodulosis-arthropathy spectrum (ORPHA:371428, frequent)
- TRPV4 (transient receptor potential cation channel subfamily V member 4): Metatropic dysplasia (ORPHA:2635, very frequent)
- NOTCH2NLC (notch 2 N-terminal like C): Neuronal intranuclear inclusion disease (ORPHA:2289, frequent)
- KATNIP (katanin interacting protein): Isolated Joubert syndrome (ORPHA:475, occasional)
- KIAA0586 (KIAA0586): Isolated Joubert syndrome (ORPHA:475, occasional)
- OFD1 (OFD1 centriole and centriolar satellite protein): Isolated Joubert syndrome (ORPHA:475, occasional)
- ELN (elastin): Williams syndrome (ORPHA:904, occasional)
- SALL4 (spalt like transcription factor 4): Duane retraction syndrome (ORPHA:233, occasional)
- NOTCH3 (notch receptor 3): Lateral meningocele syndrome (ORPHA:2789, frequent)
- AKT1 (AKT serine/threonine kinase 1): Proteus syndrome (ORPHA:744, very frequent)
- GTF2IRD1 (GTF2I repeat domain containing 1): Williams syndrome (ORPHA:904, occasional)
- LRP4 (LDL receptor related protein 4): Cenani-Lenz syndrome (ORPHA:3258, occasional)
- CBY1 (chibby 1, beta catenin antagonist): Isolated Joubert syndrome (ORPHA:475, occasional)
- HYLS1 (HYLS1 centriolar and ciliogenesis associated): Isolated Joubert syndrome (ORPHA:475, occasional)
- PDE6D (phosphodiesterase 6D): Isolated Joubert syndrome (ORPHA:475, occasional)
- LONP1 (lon peptidase 1, mitochondrial): CODAS syndrome (ORPHA:1458, very frequent)
- NEU1 (neuraminidase 1): Juvenile sialidosis type 2 (ORPHA:93399, occasional); Sialidosis type 1 (ORPHA:812, frequent)
- CSPP1 (centrosome and spindle pole associated protein 1): Isolated Joubert syndrome (ORPHA:475, occasional)
- TMEM218 (transmembrane protein 218): Isolated Joubert syndrome (ORPHA:475, occasional)
- FGFR1 (fibroblast growth factor receptor 1): Osteoglosphonic dysplasia (ORPHA:2645, very frequent)
- LETM1 (leucine zipper and EF-hand containing transmembrane protein 1): Wolf-Hirschhorn syndrome (ORPHA:280, frequent); Wolf-Hirschhorn syndrome (OMIM:194190, frequent)
- PIGG (phosphatidylinositol glycan anchor biosynthesis class G (EMM blood group)): Wolf-Hirschhorn syndrome (ORPHA:280, frequent)
- RPS6KA3 (ribosomal protein S6 kinase A3): Coffin-Lowry syndrome (ORPHA:192, very frequent)
- FANCB (FA complementation group B): VACTERL with hydrocephalus (ORPHA:3412, frequent)
- CPLX1 (complexin 1): Wolf-Hirschhorn syndrome (ORPHA:280, frequent); Wolf-Hirschhorn syndrome (OMIM:194190, frequent)
- FGFRL1 (fibroblast growth factor receptor like 1): Wolf-Hirschhorn syndrome (OMIM:194190, frequent)
- GTF2I (general transcription factor IIi): Williams syndrome (ORPHA:904, occasional)
- SKI (SKI proto-oncogene): Shprintzen-Goldberg syndrome (ORPHA:2462, occasional)
- ANTXR1 (ANTXR cell adhesion molecule 1): GAPO syndrome (ORPHA:2067, frequent)
- FKBP6 (FKBP prolyl isomerase family member 6 (inactive)): Williams syndrome (ORPHA:904, occasional)
- GTF2IRD2 (GTF2I repeat domain containing 2): Williams syndrome (ORPHA:904, occasional)
- KMT2D (lysine methyltransferase 2D): Kabuki syndrome (ORPHA:2322, very frequent)
- VPS37D (VPS37D subunit of ESCRT-I): Williams syndrome (ORPHA:904, occasional)
- SEC24D (SEC24 homolog D, COPII component): Cole-Carpenter syndrome (ORPHA:2050, very frequent)
- TCTN1 (tectonic family member 1): Isolated Joubert syndrome (ORPHA:475, occasional)
- TMEM67 (transmembrane protein 67): Isolated Joubert syndrome (ORPHA:475, occasional)
- CTBP1 (C-terminal binding protein 1): Wolf-Hirschhorn syndrome (ORPHA:280, frequent); Wolf-Hirschhorn syndrome (OMIM:194190, frequent)
- DVL1 (dishevelled segment polarity protein 1): Autosomal dominant Robinow syndrome (ORPHA:3107, frequent)
- MMP14 (matrix metallopeptidase 14): Multicentric osteolysis-nodulosis-arthropathy spectrum (ORPHA:371428, frequent)
- NPR2 (natriuretic peptide receptor 2): Acromesomelic dysplasia, Maroteaux type (ORPHA:40, frequent)
- INPP5E (inositol polyphosphate-5-phosphatase E): Isolated Joubert syndrome (ORPHA:475, occasional)
- NELFA (negative elongation factor complex member A): Wolf-Hirschhorn syndrome (ORPHA:280, frequent)
- VDR (vitamin D receptor): Hypocalcemic vitamin D-resistant rickets (ORPHA:93160, frequent)
- MKS1 (MKS transition zone complex subunit 1): Isolated Joubert syndrome (ORPHA:475, occasional)
- LFNG (LFNG O-fucosylpeptide 3-beta-N-acetylglucosaminyltransferase): Autosomal recessive spondylocostal dysostosis (ORPHA:2311, very frequent)
- PDE4D (phosphodiesterase 4D): Acrodysostosis (ORPHA:950, very frequent)
- CEP104 (centrosomal protein 104): Isolated Joubert syndrome (ORPHA:475, occasional)
- IFT74 (intraflagellar transport 74): Isolated Joubert syndrome (ORPHA:475, occasional)
- FGFR2 (fibroblast growth factor receptor 2): Saethre-Chotzen syndrome (ORPHA:794, occasional)
- PIBF1 (progesterone immunomodulatory binding factor 1): Isolated Joubert syndrome (ORPHA:475, occasional)
- PYCR1 (pyrroline-5-carboxylate reductase 1): Geroderma osteodysplastica (ORPHA:2078, very frequent)
- FGFR3 (fibroblast growth factor receptor 3): Saethre-Chotzen syndrome (ORPHA:794, occasional); Hypochondroplasia (ORPHA:429, very frequent); Crouzon syndrome-acanthosis nigricans syndrome (ORPHA:93262, frequent)
- NPHP3 (nephrocystin 3): Renal-hepatic-pancreatic dysplasia (ORPHA:294415, occasional)
- TCTN3 (tectonic family member 3): Isolated Joubert syndrome (ORPHA:475, occasional)
- ARL13B (ARF like GTPase 13B): Isolated Joubert syndrome (ORPHA:475, occasional)
- DNAJC30 (DnaJ heat shock protein family (Hsp40) member C30): Williams syndrome (ORPHA:904, occasional)
- MESP2 (mesoderm posterior bHLH transcription factor 2): Autosomal recessive spondylocostal dysostosis (ORPHA:2311, very frequent)
- CHN1 (chimerin 1): Duane retraction syndrome (ORPHA:233, occasional)
- AHI1 (Abelson helper integration site 1): Isolated Joubert syndrome (ORPHA:475, occasional)
- CHST3 (carbohydrate sulfotransferase 3): CHST3-related skeletal dysplasia (ORPHA:263463, very frequent)
- LIMK1 (LIM domain kinase 1): Williams syndrome (ORPHA:904, occasional)
- COL11A2 (collagen type XI alpha 2 chain): Fibrochondrogenesis (ORPHA:2021, very frequent)
- TBX6 (T-box transcription factor 6): Autosomal recessive spondylocostal dysostosis (ORPHA:2311, very frequent)
- B9D1 (B9 domain containing 1): Isolated Joubert syndrome (ORPHA:475, occasional)
- SLC26A2 (solute carrier family 26 member 2): Diastrophic dysplasia (ORPHA:628, very frequent)
- GLE1 (GLE1 RNA export mediator): Lethal congenital contracture syndrome type 1 (ORPHA:1486, occasional)
- CEP41 (centrosomal protein 41): Isolated Joubert syndrome (ORPHA:475, occasional)
- FZD2 (frizzled class receptor 2): Autosomal dominant Robinow syndrome (ORPHA:3107, frequent)
- SLC35D1 (solute carrier family 35 member D1): Schneckenbecken dysplasia (ORPHA:3144, very frequent)
- FBN1 (fibrillin 1): Shprintzen-Goldberg syndrome (ORPHA:2462, occasional)
- SUFU (SUFU negative regulator of hedgehog signaling): Isolated Joubert syndrome (ORPHA:475, occasional)
- TWIST1 (twist family bHLH transcription factor 1): Saethre-Chotzen syndrome (ORPHA:794, occasional)
- SMOC1 (SPARC related modular calcium binding 1): Microphthalmia with limb anomalies (ORPHA:1106, frequent)
- B9D2 (B9 domain containing 2): Isolated Joubert syndrome (ORPHA:475, occasional)
- CPLANE1 (ciliogenesis and planar polarity effector complex subunit 1): Isolated Joubert syndrome (ORPHA:475, occasional)
- BUD23 (BUD23 rRNA methyltransferase and ribosome maturation factor): Williams syndrome (ORPHA:904, occasional)
- GJA1 (gap junction protein alpha 1): Oculodentodigital dysplasia (ORPHA:2710, occasional)
- P4HB (prolyl 4-hydroxylase subunit beta): Cole-Carpenter syndrome (ORPHA:2050, very frequent)
- INPPL1 (inositol polyphosphate phosphatase like 1): Schneckenbecken dysplasia (ORPHA:3144, very frequent)

Further genes annotated to more specific terms (235):
ABCC9, ACAN, ACP5, ACTB, ACVR1, ADA, ADAMTSL2, AEBP1, AGA, AIFM1, AIP, ALDH1A2, ALG12, ALPK3, ALPL, ANKRD11, ARSB, ARSK, ARSL, ATP6V1B2, ATP7A, ATRX, AXIN1, B3GALT6, B3GAT3,
B3GLCT, BCL11A, BGN, BMP1, BNIP1, CANT1, CAPN15, CBS, CCDC22, CCDC8, CCN2, CCN6, CDH11, CDK10, CFAP410, CHD7, CHRNG, CLCN7, COG1, COG4, COL10A1, COL1A1, COL1A2, COL2A1, COL9A1,
COL9A2, COL9A3, CREB3L1, CSF1R, CSGALNACT1, CUL7, CYP27A1, DDR2, DDRGK1, DHX37, DLK1, DMP1, DMRT2, DNA2, DNAJC21, DOT1L, DPP9, DPYSL5, DST, DYM, EBP, EIF2AK3, EIF5A, ENPP1, ERI1,
EXOC6B, EXTL3, FANCC, FIG4, FLNA, FLNB, FN1, FOXF1, FUCA1, FUZ, GALNS, GLB1, GLI3, GNPAT, GNPNAT1, GNPTAB, GNS, GPX4, GUSB, H3-3B, HAAO, HDAC6, HGSNAT, HHAT, HNRNPR,
HSPA9, HSPG2, IARS2, IDH1, IDUA, IFITM5, IFT43, IHH, IKBKG, IPO8, ITCH, JAG1, KCNJ8, KDELR2, KIF22, KYNU, LAMA5, LIFR, LOXL3, LRRK1, LTBP1, LTBP3, MADD, MAN2B1, MATN3,
MAX, MBD5, MBTPS2, MEG3, MIA3, MIR140, MMP13, MRPS28, MYH3, NAGLU, NANS, NEK1, NF1, NKX3-2, NMNAT1, NOTCH2, OBSL1, OCRL, ORC1, OTUD5, P3H1, PAICS, PAM16, PAPSS2, PCYT1A,
PEX7, PHLDB1, PLCB3, PLEKHM1, PLOD1, PLOD2, PLOD3, PMM2, POLR3A, POP1, POR, PPIB, PPP1R15B, PRKG2, PTCH1, PTCH2, PTDSS1, PTH1R, PUF60, RAB33B, RAD21, RINT1, RMP64, ROR2, RPL13,
RPS19, RSPRY1, RTL1, RUNX2, SBDS, SC5D, SEC23A, SEMA3E, SERPINF1, SERPINH1, SF3B2, SFRP4, SGMS2, SGSH, SH3PXD2B, SIX6, SLC10A7, SLC13A1, SLC25A24, SLC29A3, SLC39A13, SMAD4, SMARCAL1, SON, SOST,
SOX2, SOX5, SPARC, SRP54, STAG2, SUMF1, TAPT1, TBC1D24, TBX15, TBX2, TBXT, TCIRG1, TENT5A, TMCO1, TMEM53, TNFRSF11A, TOMM7, TONSL, TRAPPC2, TRIP11, UBE3B, UFSP2, UGGT1, USP8, VANGL1,
VANGL2, VPS35L, WASHC5, WBP11, WDR83OS, WNT1, WNT7A, XYLT1, XYLT2, ZFX
